immunodeficiency 102
Xenopus tropicalis, Alliance of Genome Resources disease annotations

A T cell and NK cell immunodeficiency that is characterized by the onset of recurrent sinopulmonary, mucosal, and other infections in early childhood, usually accompanied by refractory autoimmune cytopenias and that has material basis in hemizygous mutation in the SASH3 gene on chromosome Xq26.

Identifier: DOID:0061072
Synonyms: IMD102
Parent terms: is a X-linked recessive disease; is a T cell and NK cell immunodeficiency
Evidence codes: IEA electronic annotation

Associated genes (1):
- sash3 (SAM and SH3 domain containing 3): implicated via orthology, IEA based on SASH3 (Hsa)
